Organism: Mus musculus
Source: Mouse Genome Informatics, Mammalian Phenotype annotations of single-gene genotypes

Genes whose perturbation gives this phenotype (3):
- Ehd2 (EH-domain containing 2): Ehd2<tm1.1Cbm>/Ehd2<tm1.1Cbm>
- Opn3 (opsin 3): Opn3<tm2b(EUCOMM)Wtsi>/Opn3<tm2b(EUCOMM)Wtsi> PMID:31968245
- Foxa3 (forkhead box A3): Foxa3<tm1Khk>/Foxa3<tm1Khk> PMID:25225406

Phenotype: abnormal beige fat cell morphology
any structural anomaly of fat cells that are beige in color, thermogenic, and which differentiates in white fat tissue from a Myf5-negative progenitor
Identifier: MP:0020325
Synonyms: abnormal beige adipocyte morphology; abnormal beige brown adipocyte morphology; abnormal brite adipocyte morphology; abnormal brite cell morphology; abnormal brite fat cell morphology
Parent terms: is a abnormal fat cell morphology
